granulomatosis with polyangiitis
Mus musculus, Alliance of Genome Resources disease annotations

An autoimmune disease that is characterized by necrotizing granulomatous inflammation of the upper and lower respiratory tract, glomerulonephritis, vasculitis, and the presence of antineutrophil cytoplasmatic autoantibodies (ANCAs) in patient sera, and is located in lung, located in kidney, located in skin resulting from an autoimmune attack by antineutrophil cytoplasmic antibodies against small and medium-size blood vessels.

Identifier: DOID:12132
Synonyms: necrotizing respiratory granulomatosis; Wegener's granulomatosis; Wegener's syndrome; Wegener granulomatosis; Wegener granulomatosis, formerly; WG
Parent terms: is a autoimmune disease of blood; is a interstitial lung disease; is a skin disease; is a kidney disease; is a Anti-Neutrophil Cytoplasmic Antibody-Associated Vasculitis
Evidence codes: IEA electronic annotation

Associated genes (9):
- Ccr3 (C-C motif chemokine receptor 3): marker via orthology, IEA based on CCR3 (Hsa)
- Ccr5 (C-C motif chemokine receptor 5): implicated via orthology, IEA based on CCR5 (Hsa)
- Cd36 (CD36 molecule): marker via orthology, IEA based on CD36 (Hsa)
- Cd40lg (CD40 ligand): marker via orthology, IEA based on CD40LG (Hsa)
- Ctla4 (cytotoxic T-lymphocyte-associated protein 4): implicated via orthology, IEA based on CTLA4 (Hsa)
- Igf1 (insulin-like growth factor 1): marker via orthology, IEA based on IGF1 (Hsa)
- Il10 (interleukin 10): implicated via orthology, IEA based on IL10 (Hsa)
- Thbd (thrombomodulin): marker via orthology, IEA based on THBD (Hsa)
- Vtn (vitronectin): implicated via orthology, IEA based on VTN (Hsa)
